microRNA set: Amniota
Species: Homo sapiens
Database: miEAA, MirGeneDB node family precursor

microRNAs (1):
hsa-mir-490
